LYL1 (LYL1 basic helix-loop-helix family member)
Homo sapiens, ChEA3 tissue library, circulatory

Content: genes co-expressed with the factor in samples of this tissue

Co-expressed genes (300):
RASIP1 TAMALIN SIPA1 FAM43A SH2D3C SLC45A3 EPHB2 ESAM BCAR1 ICAM2 ARAP3 SCARF1 CDH5 EGFL7 TDRD10 SHROOM2 ADAM15 PRR29 MDFI FBLIM1 TLE2 GRAP ARVCF MAP3K11 ABI3
SEMA6B SH3TC1 FBXL19 CCNJL GNAI2 TXNRD2 SEMA3F TAOK2 TMEM255B CRIP2 RGL2 HOXA6 GIT1 COL18A1 TRAF7 CDH24 EFNA4 REPIN1 SHC2 NOS3 GBGT1 SLC12A9 EPHB4 TRIM47 SLC29A1
PRRG2 CARD10 KANK3 HOXA11 MTA1 MFNG ADCY4 LIMD2 SEMA6C TOP3B B3GNT8 HYAL2 NBEAL2 HIP1R DOCK6 NUDT14 PLCG1 PLPP4 TSPAN15 FHOD1 ARHGEF15 DAB2IP BBC3 DIPK1B HOXB7
PLEKHG4 RGS12 HPCAL1 PLXND1 DEAF1 CCM2L TIE1 ZSCAN16 ZNF358 C1QTNF5 MAP3K3 SPAAR TECPR1 ZNF205 AC255361.1 THEM6 PWWP2B HOXA4 ANKRD13B FRAT1 AC009336.19 HOXB4 TBKBP1 MAPK12 MMRN2
PPM1F PARVB INKA1 FAM171A1 ROBO4 ACVRL1 TRIM65 CCDC188 UBTD1 SPTBN5 NINL PRKD2 EHD4 HOXA9 HDAC7 SIN3B ZNF524 PIAS4 RHPN1 PDGFB FAM171A2 PXN DGKZ PROCR OPRL1
CPSF1 PLEKHG5 C1orf226 SH2B3 JUP DCHS1 TCF3 JAG2 NECTIN2 ADGRG1 MEX3A MAP4K2 BCR BCL6B SSBP4 ZMYND8 FGD5 WSCD1 DMTN HHEX STAB1 ZNF74 PRKAR1B PURG HSF1
ZSCAN2 HOXD4 GPR162 FAAP100 SHANK3 ECSCR PLXNB3 DIPK2B GDPD3 CASKIN2 GATA2 MPST PACS2 PEAR1 YJU2B SNCG ZNF496 TSPAN14 PKN1 VILL NRARP ZCCHC18 SLC25A29 FRAT2 MAML3
SDCBP2 CARD11 GDPD5 ZNF282 ZFYVE19 FIGNL2 ZNF581 DNM2 FCGRT HSPG2 DYRK1B ETNK2 ZNF48 BORCS6 ZNF512B HOXB3 EML3 TMEM25 SULF2 FSCN1 LATS2 MED24 ATXN7L3 APLN VSIG2
NISCH NARF GFOD2 CCDC88C ZFTA TBC1D22A C17orf67 HOXA10 CYTH2 MYLK2 NOTCH1 FNDC11 HOXB6 GPAA1P2 HID1 CABLES1 HYI ABCA3 SMARCA4 CDC42EP5 GGA3 STK25 DHH ZNF775 DDAH2
PREX1 CBX2 USHBP1 ZNF710 INPP5D ERG HSPA12B GALE ORAI1 CDK9 ORAI2 ENG THSD1 CLDN15 SLC4A11 TINAGL1 GRAMD1A TEPSIN PLAAT1 TLE1 HOXD3 RP11-864I4.1 FES TRPV4 GRIK4
E2F4 AGAP3 XXYLT1 HOXA7 CTXN1 SOX7 TSPAN9 CLEC14A TACSTD2 SH3RF3 CCDC85B PATZ1 PNPLA6 HOXA2 RGS19 S100A16 TIPE1 EXD3 TOR4A FADS3 TSC2 TAL1 CEL NEIL1 NOS1AP
ROBO3 CTA-963H5.5 SLC35E4 VIM KIF26A CLMB SYCE1L MVB12B ZNF768 XRCC1 PKN3 NPDC1 S1PR1 OSBPL7 PLXNA2 RPH3AL TMEM44 RAPGEF1 ZFP92 PPP1R37 SOX18 MCAM RNF40 MARCKSL1 MVB12A
